GO term: AV node cell to bundle of His cell communication
Species: Canis lupus familiaris
Database: Gene Ontology annotations
Description: The process that mediates interactions between an AV node cell and its surroundings that contributes to the process of the AV node cell communicating with a bundle of His cell in cardiac conduction. Encompasses interactions such as signaling or attachment between one cell and another cell, between a cell and an extracellular matrix, or between a cell and any other aspect of its environment.
Identifier: GO:0086067
Synonyms: atrioventricular node cell to bundle of His cell communication
Parent terms: is a cell communication involved in cardiac conduction
Child terms with annotated genes: AV node cell to bundle of His cell signaling (3); AV node cell to bundle of His cell communication by electrical coupling (2)
Aspect: biological process
Evidence codes: IEA electronic annotation

Genes annotated directly (1):
- SCN5A (sodium voltage-gated channel alpha subunit 5): involved in, IEA

Further genes annotated to more specific terms (4):
CACNB2 GJA5 GJC1 SCN10A
